# nasal septum hypoplasia

Organism: Mus musculus
Source: Mouse Genome Informatics, Mammalian Phenotype annotations of single-gene genotypes

decrease in the number of normal cells in normal arrangement in the nasal septum, typically resulting in decreased size

Genes whose perturbation gives this phenotype (2):
- Wdr11 (WD repeat domain 11): Wdr11<Gt(Ayu21-KBW205)Imeg>/Wdr11<Gt(Ayu21-KBW205)Imeg> PMID:29263200
- Csgalnact1 (chondroitin sulfate N-acetylgalactosaminyltransferase 1): Csgalnact1<tm1.1Migar>/Csgalnact1<tm1.1Migar> PMID:30459452

Identifier: MP:0030198
Synonyms: hypoplastic nasal septum
Parent terms: is a small nasal septum
